Organism: Homo sapiens
Source: CellMarker 2.0
Tissue: Bone marrow
Condition: normal

Marker genes (9):
- ALCAM (activated leukocyte cell adhesion molecule): reported as CD166; experiment (PMID 26410417)
- CD14 (CD14 molecule): experiment (PMID 26410417)
- CD34 (CD34 molecule): experiment (PMID 26410417)
- CD44 (CD44 molecule (IN blood group)): experiment (PMID 26410417)
- ENG (endoglin): experiment (PMID 26410417)
- ITGB1 (integrin subunit beta 1): reported as CD29; experiment (PMID 26410417)
- NT5E (5'-nucleotidase ecto): reported as CD73; experiment (PMID 26410417)
- PTPRC (protein tyrosine phosphatase receptor type C): reported as CD45; experiment (PMID 26410417)
- THY1 (Thy-1 cell surface antigen): reported as CD90; experiment (PMID 26410417)

Cell type: Bone marrow stem cell, Bone marrow
Papers: In Vitro Evaluation of ProRoot MTA, Biodentine, and MM-MTA on Human Alveolar Bone Marrow Stem Cells in Terms of Biocompatibility and Mineralization. Journal of endodontics 2015 (PMID 26410417)
